GO term: fibronectin binding
Species: Homo sapiens
Database: Gene Ontology annotations
Description: Binding to a fibronectin, a group of related adhesive glycoproteins of high molecular weight found on the surface of animal cells, connective tissue matrices, and in extracellular fluids.
Identifier: GO:0001968
Parent terms: is a protein binding
Aspect: molecular function
Evidence codes: IBA biological aspect of ancestor; IDA direct assay; IEA electronic annotation; IMP mutant phenotype; IPI physical interaction; ISS sequence or structural similarity

Genes annotated directly (23):
- CTSK (cathepsin K): enables, IPI with FN1 PMID:22952693; IEA
- CTSL (cathepsin L): enables, IPI with FN1 PMID:22952693
- CTSS (cathepsin S): enables, IPI with FN1 PMID:22952693; IEA
- EPHA1 (EPH receptor A1): enables, IDA PMID:18308734
- FBLN1 (fibulin 1): enables, IPI with FN1 PMID:1400330; IPI with FN1 PMID:9278415
- FSTL3 (follistatin like 3): enables, IPI with FN1 PMID:16336961
- IGFBP3 (insulin like growth factor binding protein 3): enables, IBA; IEA
- IGFBP5 (insulin like growth factor binding protein 5): enables, IBA; IEA
- IGFBP6 (insulin like growth factor binding protein 6): enables, IBA
- ITGAV (integrin subunit alpha V): enables, IDA PMID:24658351
- ITGB1 (integrin subunit beta 1): enables, IPI with FN1 PMID:11792823; IDA (occurs in fibroblast of lung) PMID:26763945; IBA; IEA
- ITGB3 (integrin subunit beta 3): enables, IMP PMID:24658351; IBA; IEA
- LILRB4 (leukocyte immunoglobulin like receptor B4): enables, IDA PMID:34089617
- LOXL3 (lysyl oxidase like 3): enables, ISS; IEA
- LPA (lipoprotein(a)): enables, IPI with FN1 PMID:2531657
- LRRC15 (leucine rich repeat containing 15): enables, IDA PMID:16098915
- MYOC (myocilin): enables, IPI with FN1 PMID:11773026
- PLEKHA2 (pleckstrin homology domain containing A2): enables, IMP PMID:19786618
- SFRP2 (secreted frizzled related protein 2): enables, ISS
- SSC5D (scavenger receptor cysteine rich family member with 5 domains): enables, ISS; IEA
- THBS1 (thrombospondin 1): enables, IDA PMID:18042364; IDA PMID:6489349; IDA PMID:6693501
- TNFAIP6 (TNF alpha induced protein 6): enables, IDA PMID:18042364
- VEGFA (vascular endothelial growth factor A): enables, IDA PMID:14570917

Genes annotated directly: enables, IEA (6):
ITGA4, CCDC80, SDC4, MFAP2, MMP2, HSD17B12
